PMC5456070-pone.0178408.s009.xlsx-up Shared Chen2006-Gene
Homo sapiens, Enrichr library Rummagene signatures

Study: PMC5456070
Set type: gene sets mined from supplementary tables of open-access papers
Resource: https://rummagene.com/

Labelled up (23):
- BST2 (bone marrow stromal cell antigen 2)
- CXCL10 (C-X-C motif chemokine ligand 10)
- CXCL11 (C-X-C motif chemokine ligand 11)
- DDX60 (DExD/H-box helicase 60)
- GBP1 (guanylate binding protein 1)
- GBP2 (guanylate binding protein 2)
- GBP3 (guanylate binding protein 3)
- IFI35 (interferon induced protein 35)
- IFI44 (interferon induced protein 44)
- IFIH1 (interferon induced with helicase C domain 1)
- IFIT1 (interferon induced protein with tetratricopeptide repeats 1)
- IFIT1B (interferon induced protein with tetratricopeptide repeats 1B)
- IFIT3 (interferon induced protein with tetratricopeptide repeats 3)
- IRF7 (interferon regulatory factor 7)
- ISG15 (ISG15 ubiquitin like modifier)
- MX1 (MX dynamin like GTPase 1)
- MX2 (MX dynamin like GTPase 2)
- OAS2 (2'-5'-oligoadenylate synthetase 2)
- OAS3 (2'-5'-oligoadenylate synthetase 3)
- RSAD2 (radical S-adenosyl methionine domain containing 2)
- RTP4 (receptor transporter protein 4)
- STAT1 (signal transducer and activator of transcription 1)
- XAF1 (XIAP associated factor 1)
